pre-mRNA binding
Homo sapiens, miEAA, miRPathDB GO Molecular function mature

microRNAs (23):
- hsa-let-7c-3p
- hsa-miR-1-3p
- hsa-miR-138-5p
- hsa-miR-140-5p
- hsa-miR-186-5p
- hsa-miR-194-5p
- hsa-miR-208a-3p
- hsa-miR-3064-3p
- hsa-miR-30c-5p
- hsa-miR-3144-5p
- hsa-miR-329-5p
- hsa-miR-338-5p
- hsa-miR-378a-3p
- hsa-miR-4467
- hsa-miR-4641
- hsa-miR-539-5p
- hsa-miR-548ac
- hsa-miR-548bb-3p
- hsa-miR-548d-3p
- hsa-miR-548h-3p
- hsa-miR-548z
- hsa-miR-615-3p
- hsa-miR-6835-3p
